# kinase activity

Organism: Schizosaccharomyces pombe
Source: Gene Ontology annotations
Aspect: molecular function
Evidence codes: IEA electronic annotation; ISM sequence model; TAS traceable author statement

Catalysis of the transfer of a phosphate group, usually from ATP, to a substrate molecule.

Genes annotated directly (3):
- cqd1 (ABC1 kinase family protein): enables, ISM
- cqd2 (mitochondrial UbiB/ABC kinase -like family membrane protein implicted in mitochondrial ergosterol and phospholipid homeostasis Cqd2): enables, ISM
- SPOM_SPAC10F6.14C (ABC1 kinase family protein): enables, ISM

Genes annotated directly: enables, IEA (23):
- tor1 (TORC2 serine/threonine protein kinase Tor1)
- psk1 (serine/threonine protein kinase S6K family Psk1)
- rad3 (ATR checkpoint kinase Rad3)
- SPOM_SPBC1861.05 (carbohydrate kinase)
- pik1 (1-phosphatidylinositol 4-kinase Pik1)
- kcs1 (inositol polyphosphate kinase)
- rbk1 (ribokinase)
- lsb6 (1-phosphatidylinositol 4-kinase Lsb6)
- tel1 (ATM checkpoint kinase)
- pik3 (phosphatidylinositol 3-kinase Pik3)
- ado1 (adenosine kinase)
- SPOM_SPAC3H5.11 (NAD/NADH kinase)
- xks1 (xylulose kinase)
- pro2 (glutamate 5-kinase)
- stt4 (1-phosphatidylinositol 4-kinase Stt4)
- arg82 (inositol polyphosphate kinase)
- lcb4 (sphinganine kinase)
- urk1 (uridine kinase/uracil phosphoribosyltransferase)
- idn1 (gluconokinase)
- gal1 (galactokinase Gal1)
- yfh7 (uridine kinase)
- tor2 (TORC1 serine/threonine protein kinase Tor2)
- mug58 (glycerate kinase)

Shown not to apply (1):
- tad2 (tRNA specific adenosine-34 deaminase subunit Tad2): enables, TAS PMID:34194665

Further genes annotated to more specific terms (167):
adk1 arg11 ark1 aro1 asp1 atg1 bub1 bud32 byr1 byr2 cab4 cab5 cdc2 cdc7 cdk11 cdk9 cdr1 cdr2 cds1 cek1 chk1 cka1 ckb1 cki1 cki2
cki3 ckk2 cmk1 cmk2 coq8 csk1 dak1 dak2 dsk1 eki1 erg12 erg8 fab1 fap7 fin1 fmn1 fpb26 gad8 gcn2 grc3 gsk3 gsk31 guk1 hal4 hhp1
hhp2 hom3 hri1 hri2 hrk1 hsk1 hxk1 hxk2 ipk1 ire1 its3 kin1 ksg1 ksp1 lkh1 lsk1 mak1 mak2 mak3 mcs6 mde3 mek1 met14 mik1 mkh1
mph1 mpr1 mug27 mug51 nak1 ndk1 nnk1 nrk1 oca2 orb6 pat1 pck1 pck2 pdk1 pef1 pek1 pfk1 pgk1 pit1 pka1 pkp1 plo1 pmk1 pnk1 pom1
pom2 pos5 ppk1 ppk11 ppk13 ppk14 ppk15 ppk16 ppk18 ppk22 ppk24 ppk25 ppk27 ppk29 ppk3 ppk30 ppk31 ppk32 ppk33 ppk38 ppk6 ppk8 ppk9 prp4 prp40
ptk1 ptp4 rio1 rio2 sck1 sck2 sec59 shk1 shk2 sid1 sid2 spk1 spo4 SPOM_SPAC11H11.03C SPOM_SPAC144.17C SPOM_SPAC1B1.02C SPOM_SPAC222.13C SPOM_SPAC22H10.05C SPOM_SPAC6F6.11C SPOM_SPAPB17E12.14C SPOM_SPCC18.10 SPOM_SPCC18B5.05C SPOM_SPCC24B10.02C srb10 srk1
ssp1 ssp2 sty1 thi20 thi201 thi4 thr1 tmp1 trl1 ura6 vps15 vtc2 vtc4 wee1 win1 wis1 wis4

Identifier: GO:0016301
Synonyms: phosphokinase activity
Parent terms: is a transferase activity, transferring phosphorus-containing groups
Child terms with annotated genes: lipid kinase activity (8); NAD+ kinase activity (4); acetylglutamate kinase activity (1); adenylylsulfate kinase activity (1); choline kinase activity (1); dephospho-CoA kinase activity (2); dolichol kinase activity (1); ethanolamine kinase activity (1); glycerone kinase activity (2); hydroxyethylthiazole kinase activity (1); mevalonate kinase activity (1); pantothenate kinase activity (1); phosphoglycerate kinase activity (1); phosphomevalonate kinase activity (1); protein kinase activity (121); shikimate kinase activity (1); pyridoxal kinase activity (2); riboflavin kinase activity (1); hydroxymethylpyrimidine kinase activity (3); phosphomethylpyrimidine kinase activity (3); polyphosphate kinase activity (2); carbohydrate kinase activity (10); amino acid kinase activity (3); nucleobase-containing compound kinase activity (14); NADH kinase activity (4); gluconokinase activity (1); pseudouridine kinase activity (1); ribosylnicotinamide kinase activity (1); triokinase activity (2); nicotinate riboside kinase activity (1); inositol phosphate kinase activity (4)
